EFNA4 (Homo sapiens): relations recorded in curated interaction databases

EFNA4 interacts with ARL6IP5 (BioGRID) [PMID 33961781]; ARVCF (BioGRID) [PMID 33961781]; ATM (BioGRID) [PMID 33961781]; ATR (BioGRID) [PMID 33961781]; ATRIP (BioGRID) [PMID 33961781]; BCL2L13 (BioGRID) [PMID 33961781]; BTAF1 (BioGRID) [PMID 33961781]; BZW1 (BioGRID) [PMID 33961781]; BZW2 (BioGRID) [PMID 33961781]; C19orf25 (BioGRID) [PMID 33961781]; CCNB2 (BioGRID) [PMID 33961781]; CDK5RAP3 (BioGRID) [PMID 33961781]; CENPH (BioGRID) [PMID 33961781]; CENPI (BioGRID) [PMID 33961781]; CENPK (BioGRID) [PMID 33961781]; CIP2A (BioGRID) [PMID 33961781]; COG1 (BioGRID) [PMID 33961781]; COG2 (BioGRID) [PMID 33961781]; COG3 (BioGRID) [PMID 33961781]; COG4 (BioGRID) [PMID 33961781]; COG5 (BioGRID) [PMID 33961781]; COG6 (BioGRID) [PMID 33961781]; COG7 (BioGRID) [PMID 33961781]; COG8 (BioGRID) [PMID 33961781]; COQ8B (BioGRID) [PMID 33961781].
EFNA4 interacts with CXCR4 (BioGRID) [PMID 33961781]; DMXL2 (BioGRID) [PMID 33961781]; DNAAF5 (BioGRID) [PMID 33961781]; DNM1 (BioGRID) [PMID 33961781]; DNM1L (BioGRID) [PMID 33961781]; DNM2 (BioGRID) [PMID 33961781]; DNM3 (BioGRID) [PMID 33961781]; DOCK4 (BioGRID) [PMID 33961781]; DYM (BioGRID) [PMID 33961781]; EDC4 (BioGRID) [PMID 33961781]; EPHA2 (BIND/BioGRID/HPRD) [PMID 8755474, 10607706, 33961781]; EPHA3 (BioGRID) [PMID 9195962]; EPHA4 (BIND/IntAct/DIP/BioGRID/HPRD) [PMID 8755474, 10366629, 19836338, 33961781]; EPHA5 (BIND/HPRD) [PMID 8755474, 10607706]; EPHA6 (BioGRID/HPRD) [PMID 10607706, 33961781]; EPHA7 (BIND/IntAct/HPRD) [PMID 8755474, 22036564]; EPHA8 (BioGRID/HPRD) [PMID 10515610, 33961781]; EXOC1 (BioGRID) [PMID 33961781]; EXOC8 (BioGRID) [PMID 33961781]; GBF1 (BioGRID) [PMID 33961781]; GLMN (BioGRID) [PMID 33961781]; GPAA1 (BioGRID) [PMID 33961781]; HEATR3 (BioGRID) [PMID 33961781]; HEATR5B (BioGRID) [PMID 33961781]; INTS1 (BioGRID) [PMID 33961781].
EFNA4 interacts with INTS12 (BioGRID) [PMID 33961781]; INTS2 (BioGRID) [PMID 33961781]; INTS5 (BioGRID) [PMID 33961781]; KDM8 (BioGRID) [PMID 33961781]; KIAA1586 (BioGRID) [PMID 33961781]; KIDINS220 (BioGRID) [PMID 33961781]; KIF14 (BioGRID) [PMID 33961781]; KNTC1 (BioGRID) [PMID 33961781]; LRBA (BioGRID) [PMID 33961781]; MAP2K4 (HPRD) [PMID 8755474]; MINPP1 (BioGRID) [PMID 33961781]; MOV10 (BioGRID) [PMID 22658674]; MTX1 (BioGRID) [PMID 33961781]; MZT2B (BioGRID) [PMID 33961781]; NBAS (BioGRID) [PMID 33961781]; NCAPD3 (BioGRID) [PMID 33961781]; NDUFAF1 (BioGRID) [PMID 33961781]; NF1 (BioGRID) [PMID 33961781]; NOP58 (BioGRID) [PMID 33961781]; NR6A1 (BioGRID) [PMID 33961781]; NUP107 (BioGRID) [PMID 33961781]; NXF1 (BioGRID) [PMID 22658674]; PDS5A (BioGRID) [PMID 33961781]; PDS5B (BioGRID) [PMID 33961781]; PLAA (BioGRID) [PMID 33961781].
EFNA4 interacts with PRKDC (BioGRID) [PMID 33961781]; RINT1 (BioGRID) [PMID 33961781]; RMND1 (BioGRID) [PMID 33961781]; RUNDC1 (BioGRID) [PMID 33961781]; SIDT2 (BioGRID) [PMID 33961781]; SOS1 (BioGRID) [PMID 33961781]; SPAG9 (BioGRID) [PMID 33961781]; SPC24 (BioGRID) [PMID 33961781]; SPC25 (BioGRID) [PMID 33961781]; SPCS1 (BioGRID) [PMID 33961781]; SPCS2 (BioGRID) [PMID 33961781]; STAG2 (BioGRID) [PMID 33961781]; STK39 (BioGRID) [PMID 33961781]; SYMPK (BioGRID) [PMID 33961781]; TARBP1 (BioGRID) [PMID 33961781]; TBCD (BioGRID) [PMID 33961781]; TBRG4 (BioGRID) [PMID 33961781]; TEDC1 (BioGRID) [PMID 33961781]; TGFBRAP1 (BioGRID) [PMID 33961781]; THADA (BioGRID) [PMID 33961781]; THEM6 (BioGRID) [PMID 33961781]; TMEM147 (IntAct/BioGRID) [PMID 32296183]; TMEM214 (BioGRID) [PMID 33961781]; TMEM245 (BioGRID) [PMID 33961781]; TNPO2 (BioGRID) [PMID 33961781].
EFNA4 interacts with TNPO3 (BioGRID) [PMID 33961781]; TPCN1 (BioGRID) [PMID 33961781]; TRARG1 (BioGRID) [PMID 32296183]; TTI1 (BioGRID) [PMID 33961781]; TTI2 (BioGRID) [PMID 33961781]; TTYH3 (BioGRID) [PMID 33961781]; TUBGCP3 (BioGRID) [PMID 33961781]; UCKL1 (BioGRID) [PMID 33961781]; UFL1 (BioGRID) [PMID 33961781]; UGDH (BioGRID) [PMID 33961781]; UPRT (BioGRID) [PMID 33961781]; URB1 (BioGRID) [PMID 33961781]; UST (BioGRID) [PMID 33961781]; UTP20 (BioGRID) [PMID 33961781]; VPS18 (BioGRID) [PMID 33961781]; VPS50 (BioGRID) [PMID 33961781]; VPS51 (BioGRID) [PMID 33961781]; VPS52 (BioGRID) [PMID 33961781]; VPS53 (BioGRID) [PMID 33961781]; VPS54 (BioGRID) [PMID 33961781]; WASHC5 (BioGRID) [PMID 33961781]; WFS1 (BioGRID) [PMID 33961781]; XPO5 (BioGRID) [PMID 33961781]; XPO6 (BioGRID) [PMID 33961781]; XPO7 (BioGRID) [PMID 33961781].
EFNA4 interacts with XPOT (BioGRID) [PMID 33961781]; XPR1 (BioGRID) [PMID 33961781]; ZW10 (BioGRID) [PMID 33961781]; ZWILCH (BioGRID) [PMID 33961781].